Organism: Rattus norvegicus
Source: miEAA, GO Annotations indirect mature

microRNAs (3):
- rno-miR-17-5p
- rno-miR-193b-3p
- rno-miR-34a-3p

microRNA set: cytokine binding (GO:0019955)
